disc epithelium proper
Drosophila melanogaster, Alliance of Genome Resources curated wild-type expression

A columnar epithelial monolayer with marked apical-basal polarity: the apical side faces the disc lumen, the basal side is underlain by a basal lamina. The anterior-posterior compartment boundary of the imaginal discs runs through the middle of this epithelium. Cells in this epithelium are coupled by gap junctions, but this coupling is much reduced across the anterior-posterior compartment boundary.

Identifier: FBbt:00007029
Parent terms: is a cuboidal/columnar epithelium; part of imaginal disc
Child terms with annotated genes: imaginal disc epithelial cell (6)

Genes expressed here (3):
- cindr (CIN85 and CD2AP related): (larval stage, immunohistochemistry) PMID:20451383
- lbe (ladybird early): (prepupal stage P1, immunohistochemistry) PMID:17205126
- scra (scraps): (larval stage, protein expression) PMID:20451383; (larval stage, immunohistochemistry) PMID:20451383

Further genes annotated to more specific terms (6):
- boss (bride of sevenless)
- dpy (dumpy)
- Jra (Jun-related antigen)
- mgl (Megalin)
- ro (rough)
- sev (sevenless)
